# propionate transmembrane transporter activity

Organism: Canis lupus familiaris
Source: Gene Ontology annotations
Aspect: molecular function
Evidence codes: IEA electronic annotation

Enables the transfer of propionate from one side of a membrane to the other. Propionate (or propanoate) is the organic acid CH3-CH2-COOH.

Genes annotated directly (1):
- SLC5A8 (solute carrier family 5 member 8): enables, IEA

Identifier: GO:0015552
Parent terms: is a short-chain fatty acid transmembrane transporter activity
